# muscle cell of abdominal 7 lateral transverse muscle 3

Organism: Drosophila melanogaster
Source: FlyBase phenotype annotations (phenotypic class, or the anatomical structure affected)

Any muscle cell (FBbt:00005074) that is part of some abdominal 7 lateral transverse muscle 3 (FBbt:00058749).

Genes whose perturbation gives this phenotype (5):
- ap (apterous): ap<P44> PMID:1524829; ap<hs.PB> PMID:1524829
- Dr (Drop): Dr<Δ68> PMID:9486795
- drl (derailed): drl<R343> PMID:8787750; drl<R300> PMID:8787750
- insc (inscuteable): insc<8> PMID:9428422; insc<P8> PMID:7615665
- pon (partner of numb): pon<P65> PMID:9790529

Identifier: FBbt:00000948
Synonyms: A7 LT3 cell
Parent terms: is a muscle cell of A1-7 lateral transverse muscle 3; is a abdominal 7 lateral transverse muscle cell; part of abdominal 7 lateral transverse muscle 3
